# positive regulation of protein localization to chromatin (GO:0120187)

Organism: Mus musculus
Source: miEAA, GO Annotations indirect mature

microRNAs (6):
mmu-miR-1192, mmu-miR-1a-3p, mmu-miR-22-3p, mmu-miR-3473c, mmu-miR-495-3p, mmu-miR-883a-5p
